GOBP_POSITIVE_REGULATION_OF_VOLTAGE_GATED_POTASSIUM_CHANNEL_ACTIVITY
Mus musculus, MSigDB 2026.2.Mm, GO biological process

positive regulation of voltage-gated potassium channel activity

Exact source: GO:1903818

Members (10):
- Amigo1 (adhesion molecule with Ig like domain 1)
- Kcna1 (potassium voltage-gated channel, shaker-related subfamily, member 1)
- Kcnc1 (potassium voltage gated channel, Shaw-related subfamily, member 1)
- Kcnc2 (potassium voltage gated channel, Shaw-related subfamily, member 2)
- Kcne1 (potassium voltage-gated channel, Isk-related subfamily, member 1)
- Kcnk3 (potassium channel, subfamily K, member 3)
- Lrrc26 (leucine rich repeat containing 26)
- Lrrc38 (leucine rich repeat containing 38)
- Lrrc52 (leucine rich repeat containing 52)
- Lrrc55 (leucine rich repeat containing 55)
